positive regulation of RNA polymerase II transcription preinitiation complex assembly
Canis lupus familiaris, Gene Ontology annotations

Any process that activates or increases the frequency, rate or extent of RNA polymerase II transcriptional preinitiation complex assembly.

Identifier: GO:0045899
Synonyms: positive regulation of RNA polymerase II transcriptional pre-initiation complex assembly; positive regulation of RNA polymerase II transcriptional pre-initiation complex biosynthesis; positive regulation of RNA polymerase II transcriptional preinitiation complex assembly; positive regulation of RNA polymerase II transcriptional preinitiation complex formation; up regulation of RNA polymerase II transcriptional preinitiation complex assembly; up-regulation of RNA polymerase II transcriptional preinitiation complex assembly
Parent terms: is a positive regulation of protein-containing complex assembly; is a regulation of RNA polymerase II transcription preinitiation complex assembly; is a positive regulation of transcription initiation by RNA polymerase II
Regulates: positively regulates RNA polymerase II preinitiation complex assembly
Aspect: biological process
Evidence codes: IBA biological aspect of ancestor

Genes annotated directly (3):
- LOC119877792 (26S proteasome regulatory subunit 10B): involved in, IBA
- LOC610407 (activated RNA polymerase II transcriptional coactivator p15-like): involved in, IBA
- SUB1 (SUB1 regulator of transcription): involved in, IBA
